Gene list: PcPL part of the periaqueductal gray
Species: Mus musculus
Database: Enrichr library Allen Brain Atlas
Set type: genes expressed above or below the brain average in a brain structure
Resource: http://www.brain-map.org/

Up-regulated or higher (301):
1700024G13Rik, Abcg2, ACSM2A, Agbl5, Agtrap, Aida, Ak7, Akna, Aldh16a1, Aldoc, Amtn, Ankrd44, Anxa2, Apobec2, APOBEC3B, Aqp4, Arl4a, Armc3, As3mt, Asl, Ate1, Atp13a5, Axin2, Bdh2, Bmpr1b,
C11ORF65, C15ORF26, C17ORF80, C17ORF98, C1ORF189, C20ORF96, C22ORF23, C2ORF50, C2ORF61, C2ORF81, C8ORF59, C9ORF116, C9ORF117, C9ORF9, Ca9, Cacfd1, Cachd1, Capsl, Ca3, Caskin1, Cbln4, Ccdc180, Ccdc57, Ccdc60, Ccdc89,
Ccl17, Ccr8, Cd63, Cd83, Cdhr4, Cebpg, Cemip2, Cfap100, Cfap52, Chpt1, Chrna3, Ckap2, CLEC18B, Cnmd, Col15a1, Colec10, Cr1l, Crb2, Crebzf, Cst11, Ctnna3, Ctrl, Cubn, CYP2C18, Cyth2,
Dalrd3, Ddo, Dgkq, Dlec1, Dnai3, Dnai4, Dnai7, Dnajb13, Dnase1, Drc2, Drc3, Dydc2, Dynlt4, Eaf2, Eef2kmt, Emp1, Enkur, Epha1, Etv4, Exosc5, Fads1, Fads2, Fam170a, Fam8a1, Fbxo10,
Fbxw8, Fcna, Fem1b, Fgf16, Fhad1, Foxj1, Frmpd2, Fsip1, Ftmt, Fxyd3, Fxyd6, Gabbr1, Galnt7, Gdf6, Gja1, Gk5, Gkn1, Gnai2, Gnpda2, Gnrhr, Got1l1, Gpr151, Gpr179, Gprc5c, Grin2d,
Harbi1, Haus1, Heatr6, Hexd, Hipk1, Hmcn1, Cpd, Hpse2, Hsd17b6, Ifitm3, Ift46, Ift81, Ikzf4, Il4i1, Inhbe, Insl6, Ints8, Iqcg, Itga2b, Jpt2, Kcnk7, Kctd14, Kctd8, KIAA0040, Kif27,
Klk14, Klrd1, Krt71, Krt75, Krt81, Krtcap3, Lca5, Lctl, Lefty2, Lgals3bp, Lratd2, Lrrc18, Lrrc3b, Lrrc43, Marveld1, Meig1, Mesp1, Mettl27, Mki67, Morn3, Morn5, Mro, Mrrf, Msx1, Musk,
Mycbp, Mynn, Nadk, Necab3, Nexn, Nfkb2, Nhlh2, Nipal2, Nkain3, Nlrp9b, Nova1, Npas1, Npr1, Npr2, Nr0b1, Odad1, Odad2, Odad3, Or2ag1, Or2b11, Or52d1, Or5ar1, Or6n1, Osbpl1a, Otx2,
Padi2, Patl2, Pax3, Pax6, Pcdhgb6, Pcdhgb7, Pcnx3, Pdcd1lg2, Pde6c, Pdia2, Pdia4, Pdlim4, Pkd2l2, Pltp, Ppil6, Prdx6, Prmt2, Prps1l1, Psmb4, Ptpdc1, Qprt, Rab34, Rad23b, Rassf1, Rcn1,
Rfx6, Rfx7, Rgma, Riiad1, Rpgr, Rsbn1l, Rsph4a, Rwdd3, Saxo2, Sdc2, Sec24d, Sh2d7, Shc3, Slc15a3, Slc25a18, Slc5a9, Slc67a1, Slc6a11, Slitrk6, Snapc5, Sntb1, Spag8, Spata18, Spdef, Spef1,
Spp2, Sqle, Sspo, Stk3, Stk33, Stoml3, Taf4b, Tbkbp1, Tcf7l2, Tdrd1, Tekt1, Tekt4, Tex9, Th, Tk1, Tm4sf1, Tm4sf20, Tmem160, Tmem176b, Tmem47, Tmem8b, Tom1l1, Trim8, Tshz2, Tspan6,
Ttc29, Ttll6, Tubgcp3, Tulp3, Txnip, Tymp, Ubap2, Ugt2a2, Ush2a, Usp53, Vps18, Vwa3a, Vwa5b1, Wdr83, Wfikkn2, Wwp2, Xkr8, Ywhag, Ywhaq, Zbbx, Zbtb7b, Zfp467, Zfp521, Zfp879, ZNF384,
Znrf4

Down-regulated or lower (300):
Abca8b, Acap1, Actrt2, Adra2a, Adrb2, Afm, Akap3, Alpl, Ambra1, Angptl2, Ankrd40, Anxa10, Atf6, Atg2a, Atg9a, Bax, Blmh, Bola3, Borcs8, Brms1, Btg3, C10ORF71, C11ORF53, C16ORF86, C17ORF67,
C1ORF116, C1ORF123, C1ORF68, C1qtnf12, C1rl, C21ORF59, C2ORF47, C3ORF38, C5ORF47, C7ORF34, C8ORF33, Cant1, Cbx1, Cby2, Ccdc22, Cd177, Cd302, Cd40lg, Cdc25a, Cetn1, Cimap1d, Clec4n, Clip1, Cndp2, Col14a1,
Corin, Cpa2, Cpxm2, Crabp2, Crh, Crhr2, Crispld2, Csrnp1, Cxcl16, Cxcr3, Cyp2u1, Dcaf15, Dcun1d3, Dele1, Dffa, Disc1, Dmp1, Dnmbp, Gpt, Dse, Dvl2, Ecm1, Egln2, Ehd2, Eif2ak1,
Entr1, Fam78a, Fbln5, Fbxo2, Fmn1, Ftsj1, Fxyd5, Gadl1, Ganc, Gdi2, Gen1, Ggt6, Gpr21, Gstm5, Gsto1, Gypc, Hddc2, Hmg20b, Hmgxb3, Hpse, Hs3st1, Hspa14, Igf2bp2, Igf2bp3, Il17rd,
Il7, Ino80c, Ints6l, Ipmk, Itgal, Itgbl1, Itih4, Kcna3, Kcnq4, Khdrbs1, Kin, Krt23, Larp4b, Lin54, Lipi, LOC100505478, Lpin3, Lrrc26, Lrrc8e, Lsm4, Luc7l, Ly86, Lypla2, Lysmd1, Lyzl6,
Mageb18, Man2a2, Mark2, Mat1a, Mecom, Megf10, Mei1, Mgat4b, Mindy2, Mmp19, Mms22l, Mtf1, Mtif3, Mtmr2, Muc13, Mutyh, Myl1, Myo1f, Nanos2, Ncf4, Ncstn, Ndufa2, Ndufv3, Nhej1, Niban1,
Nmrk1, Nol8, Nqo2, Nr1h3, Nsun5, Nuak1, Nudt9, Ocstamp, Ogg1, Olfml2b, Opa3, Or13g1, Or5a1, P2rx3, P2ry2, Parp14, Pcdhac1, Pcdhb12, Pcdhb15, Pctp, Pdcd11, Pdilt, Pfn4, Phtf1, Pi15,
Pin1, Pkp2, Pkp4, Plag1, Poc1a, Pof1b, Pofut1, Rbp7, Polr2g, Polr3c, Polr3gl, Prelid3a, Prkci, Prkcsh, Prkd1, Prpf4b, Prrg4, Psca, Rab7b, Rapgef3, Rassf7, Rbm28, Rbpjl, Rc3h1, Rcor1, Recql,
Rmnd5b, Rnf213, Ror2, Rorc, Rps6kl1, Rraga, Rrp36, Rtl3, Rundc1, S100a14, Saa1, Scmh1, Senp1, Setd7, Sf3b3, Sf3b5, Sh3bgrl, Shb, Six1, Slc25a30, Slc26a9, Slc7a2, Slk, Smcr8, Smyd1,
Snrpb2, Snx7, Xdh, Sost, Spata13, Spem1, St6galnac6, Stard6, Stn1, Stra6, Sycn, Synrg, Tac1, Tal2, Taok3, Tatdn1, Tbc1d12, Tbl3, Tcaf2, Tdrd3, Tead4, Tfb1m, Tfec, Tgm5, Thap7,
Thg1l, Tlx3, Tm7sf2, Tm9sf2, Tmc2, Tmcc3, Tmco5a, Tmem128, Tmem139, Tmem140, Tmem205, Tmem26, Tmem62, Tmem65, Tmem81, Tnfaip8l2, Tnni3k, Tnnt3, Tomm40, Top3a, Traf3, Trdmt1, Trh, Trim54, Tsc22d2,
Tufm, Twf1, Txlna, Uba7, Ube2e1, Ube2l6, Uck2, Ugt2b5, Ulk4, Ush1c, Utp6, Vcpip1, Vps4a, Vsig1, Yju2b, Zc3hc1, Zdhhc16, Zfat, Zfc3h1, Zfp287, Zfp322a, Zfp750, Znhit1, Zscan10
